Progressive encephalopathy
Homo sapiens, Human Phenotype Ontology gene annotations

Identifier: HP:0002448
Parent terms: is a Encephalopathy

Genes with this phenotype in their diseases (12):
- BSCL2 (BSCL2 lipid droplet biogenesis associated, seipin): Progressive encephalopathy-severe neurodegeneration-lipodystrophy syndrome (ORPHA:363400, obligate)
- GLYCTK (glycerate kinase): D-glyceric aciduria (ORPHA:941, very frequent)
- HTRA1 (HtrA serine peptidase 1): cerebral arteriopathy, autosomal recessive, with subcortical infarcts and leukoencephalopathy 2 (OMIM:600142)
- KYNU (kynureninase): Hydroxykynureninuria (ORPHA:79155)
- NADK2 (NAD kinase 2, mitochondrial): Progressive encephalopathy with leukodystrophy due to DECR deficiency (ORPHA:431361, frequent)
- POLG (DNA polymerase gamma, catalytic subunit): Spinocerebellar ataxia with epilepsy (ORPHA:254881, frequent)
- SUCLA2 (succinate-CoA ligase ADP-forming subunit beta): mitochondrial DNA depletion syndrome, encephalomyopathic form with methylmalonic aciduria (OMIM:612073)
- TBCE (tubulin folding cofactor E): Early-onset progressive encephalopathy-spastic ataxia-distal spinal muscular atrophy syndrome (ORPHA:496756, very frequent)
- TH (tyrosine hydroxylase): Autosomal recessive dopa-responsive dystonia (ORPHA:101150, very rare)
- TREX1 (three prime repair exonuclease 1): Aicardi-Goutieres syndrome 1 (OMIM:225750)
- TSPOAP1 (TSPO associated protein 1): Autosomal recessive dopa-responsive dystonia (ORPHA:101150, very rare)
- WDR45 (WD repeat domain 45): Beta-propeller protein-associated neurodegeneration (ORPHA:329284, frequent)
